alpha9-beta1 integrin-ADAM8 complex
Canis lupus familiaris, Gene Ontology annotations

A protein complex that consists of an alpha9-beta1 integrin complex bound to the transmembrane metallopeptidase ADAM8.

Identifier: GO:0071133
Parent terms: is a plasma membrane protein complex
Aspect: cellular component
Evidence codes: IEA electronic annotation

Genes annotated directly (1):
- ITGB1 (integrin subunit beta 1): part of, IEA
